Organism: Danio rerio
Source: FishEnrichr library GO Biological Process GeneRIF
Set type: genes linked to the term through PubMed papers that mention both

Genes (13):
- cdx4 (caudal type homeobox 4)
- etsrp (ETS1-related protein)
- gata5 (GATA binding protein 5)
- gata6 (GATA binding protein 6)
- kdm6ba (lysine demethylase 6Ba)
- kdm6bb (lysine demethylase 6B b)
- lama1 (laminin subunit alpha 1)
- prdm1a (PR domain containing 1a, with ZNF domain)
- qkia (QKI, KH domain containing, RNA binding a)
- rest (RE1-silencing transcription factor)
- sufu (suppressor of fused homolog (Drosophila))
- tmem88a (transmembrane protein 88 a)
- wnt8a (wingless-type MMTV integration site family, member 8a)

Gene list: muscle cell fate specification (GO:0042694)
